Relations of Homo sapiens RNASE4 in curated interaction databases, through Pathway Commons

RNASE4 interacts with ADGRV1 (BioGRID) [PMID 33961781]; CD109 (BioGRID) [PMID 33961781]; CNTNAP3 (BioGRID) [PMID 33961781]; DNAJB9 (BioGRID) [PMID 33961781]; ECEL1 (BioGRID) [PMID 33961781]; HECW2 (BioGRID) [PMID 24163370]; HLA-C (BioGRID) [PMID 33961781]; HNF4A (BIND) [PMID 14988562]; LRP1B (BioGRID) [PMID 33961781]; NOTCH2 (BioGRID) [PMID 33961781]; RNH1 (BioGRID) [PMID 33961781]; ST14 (BioGRID) [PMID 33961781]; VWDE (BioGRID) [PMID 33961781].